Relations of Homo sapiens ISL1 in MSigDB transcription factor motif sets, through Pathway Commons

ISL1 has its expression controlled by AR; ATF1; ATF3; DDIT3; E2F1; EN1; FOXF2; FOXM1; FOXO4; GATA1; GATA3; GATA6; HNF1A; IRF1; LEF1 [PMID 17123592]; LMO2; MAX; MECOM; MYC; MYOD1; NR3C1; PAX4; PCBP1; PITX2; POU2F1.
ISL1 has its expression controlled by POU3F1; POU3F2; REPIN1; SOX5; TCF3; TFAP4; TLX2.